Organism: Candidozyma auris
Source: Gene Ontology annotations
Aspect: biological process
Evidence codes: IEA electronic annotation

Genes annotated directly (1):
- B9J08_005015: acts upstream of or within, IEA

Further genes annotated to more specific terms (1):
B9J08_004574

GO term: maturation of LSU-rRNA
Any process involved in the maturation of a precursor Large SubUnit (LSU) ribosomal RNA (rRNA) molecule into a mature LSU-rRNA molecule.
Identifier: GO:0000470
Parent terms: is a rRNA processing; part of ribosomal large subunit biogenesis
Child terms with annotated genes: maturation of LSU-rRNA from tricistronic rRNA transcript (SSU-rRNA, 5.8S rRNA, LSU-rRNA) (1)
